# GMP biosynthetic process

Organism: Arabidopsis thaliana
Source: Gene Ontology annotations
Aspect: biological process
Evidence codes: IBA biological aspect of ancestor; IEA electronic annotation

The chemical reactions and pathways resulting in the formation of GMP, guanosine monophosphate.

Genes annotated directly (4):
- AT1G16350 (Aldolase-type TIM barrel family protein): involved in, IEA
- AT1G63660 (GMP synthase (glutamine-hydrolyzing), putative / glutamine amidotransferase): involved in, IEA; IBA
- AT1G70570 (anthranilate phosphoribosyltransferase): involved in, IBA
- AT1G79470 (Aldolase-type TIM barrel family protein): involved in, IEA

Further genes annotated to more specific terms (1):
HGPT

Identifier: GO:0006177
Synonyms: GMP anabolism; GMP biosynthesis; GMP formation; GMP synthesis
Parent terms: is a purine ribonucleotide biosynthetic process; is a purine ribonucleoside monophosphate biosynthetic process; is a GMP metabolic process
Child terms with annotated genes: GMP salvage (1)
